Organism: Homo sapiens
Source: MSigDB 2026.2.Hs, GO molecular function

Members (9):
DERA, SHMT1, ALDOB, ALDOA, HACL1, ALDOC, SGPL1, DCPH1, SHMT2

Gene set: GOMF_ALDEHYDE_LYASE_ACTIVITY
aldehyde-lyase activity
Exact source: GO:0016832
